# histone acetyltransferase regulator activity (GO:0035034)

Organism: Mus musculus
Source: miEAA, GO Annotations indirect mature

microRNAs (2):
mmu-miR-362-5p, mmu-miR-301b-3p
